GO term: phosphatidylinositol phosphate 4-phosphatase activity
Species: Mus musculus
Database: Gene Ontology annotations
Description: Catalysis of the removal of the 4-phosphate group of a phosphatidylinositol phosphate.
Identifier: GO:0034596
Synonyms: phosphoinositide 4-phosphatase activity; PI(4)P-phosphatase activity; PI4P-phosphatase activity; PtdIns4P-phosphatase activity
Parent terms: is a phosphatidylinositol phosphate phosphatase activity
Child terms with annotated genes: phosphatidylinositol-3,4-bisphosphate 4-phosphatase activity (2); phosphatidylinositol-4,5-bisphosphate 4-phosphatase activity (2); phosphatidylinositol-4-phosphate phosphatase activity (5)
Aspect: molecular function
Evidence codes: IDA direct assay; IEA electronic annotation; IMP mutant phenotype; ISO sequence orthology

Genes annotated directly (2):
- Inpp5f (inositol polyphosphate-5-phosphatase F): enables, IMP PMID:25869668; IDA PMID:25869669; IEA; ISO
- Sacm1l (SAC1 suppressor of actin mutations 1-like (yeast)): enables, IEA

Further genes annotated to more specific terms (7):
- Fig4 (FIG4 phosphoinositide 5-phosphatase)
- Inpp4a (inositol polyphosphate-4-phosphatase, type I)
- Inpp4b (inositol polyphosphate-4-phosphatase, type II)
- Pip4p1 (phosphatidylinositol-4,5-bisphosphate 4-phosphatase 1)
- Pip4p2 (phosphatidylinositol-4,5-bisphosphate 4-phosphatase 2)
- Synj1 (synaptojanin 1)
- Synj2 (synaptojanin 2)
